Organism: Homo sapiens
Source: PTMsigDB
Category: kinase substrate sites curated by PhosphoSitePlus

Substrates and sites (5):
- ME1 (malic enzyme 1): S336
- NDC80 (NDC80 kinetochore complex component): S165
- RAD54L (RAD54 like): S572
- VDAC1 (voltage dependent anion channel 1): S193
- VHL (von Hippel-Lindau tumor suppressor): T105; T202; Y112; S183; Y175; S168; T100

Kinase: NEK1 (NIMA related kinase 1)
